GO term: PTW/PP1 phosphatase complex
Species: Canis lupus familiaris
Database: Gene Ontology annotations
Description: A protein serine/threonine phosphatase complex that contains a catalytic subunit (PPP1CA, PPP1CB or PPP1CC) and the regulatory subunits PPP1R10 (PNUTS), TOX4 and WDR82, and plays a role in the control of chromatin structure and cell cycle progression during the transition from mitosis into interphase.
Identifier: GO:0072357
Parent terms: is a protein phosphatase type 1 complex
Aspect: cellular component
Evidence codes: IBA biological aspect of ancestor; IEA electronic annotation; ISS sequence or structural similarity

Genes annotated directly (5):
- PPP1CA (protein phosphatase 1 catalytic subunit alpha): part of, ISS
- PPP1CC (protein phosphatase 1 catalytic subunit gamma): part of, ISS
- PPP1R10 (protein phosphatase 1 regulatory subunit 10): part of, IBA; IEA
- PPP1CB (protein phosphatase 1 catalytic subunit beta): part of, ISS
- WDR82 (WD repeat domain 82): part of, IEA

Genes annotated directly: part of, IBA (4):
LOC488909, LOC100684762, A0A8I3QRP8, A0A8I3MLK6
